Organism: Homo sapiens
Source: Harmonizome dataset HMDB Metabolites of Enzymes
Set type: metabolite
Association: protein-metabolite associations by manual literature curation
Measurement: association by literature curation

Genes (34):
- APOA1 (apolipoprotein A1)
- APOA4 (apolipoprotein A4)
- APOA5 (apolipoprotein A5)
- APOB (apolipoprotein B)
- APOC3 (apolipoprotein C3)
- APOE (apolipoprotein E)
- CD36 (CD36 molecule (CD36 blood group))
- CEL (carboxyl ester lipase)
- CES1 (carboxylesterase 1)
- CETP (cholesteryl ester transfer protein)
- CPT1A (carnitine palmitoyltransferase 1A)
- CPT1B (carnitine palmitoyltransferase 1B)
- CPT2 (carnitine palmitoyltransferase 2)
- DGAT1 (diacylglycerol O-acyltransferase 1)
- DGAT2 (diacylglycerol O-acyltransferase 2)
- LIPA (lipase A, lysosomal acid type)
- LIPC (lipase C, hepatic type)
- LIPE (lipase E, hormone sensitive type)
- LIPF (lipase F, gastric type)
- LIPG (lipase G, endothelial type)
- LPL (lipoprotein lipase)
- MGLL (monoglyceride lipase)
- MOGAT1 (monoacylglycerol O-acyltransferase 1)
- MOGAT2 (monoacylglycerol O-acyltransferase 2)
- MOGAT3 (monoacylglycerol O-acyltransferase 3)
- MTTP (microsomal triglyceride transfer protein)
- P4HB (prolyl 4-hydroxylase subunit beta)
- PLB1 (phospholipase B1)
- PNLIP (pancreatic lipase)
- PNLIPRP1 (pancreatic lipase related protein 1)
- PNLIPRP2 (pancreatic lipase related protein 2 (gene/pseudogene))
- PNPLA3 (patatin like domain 3, 1-acylglycerol-3-phosphate O-acyltransferase)
- PNPLA4 (patatin like domain 4, phospholipase and triacylglycerol lipase)
- SLC27A1 (solute carrier family 27 member 1)

Set: TG(22:2(13Z,16Z)/15:0/20:5(5Z,8Z,11Z,14Z,17Z))
Link: http://www.hmdb.ca/metabolites/HMDB54357
